Organism: Homo sapiens
Source: Harmonizome dataset DrugBank Drug Targets
Set type: drug
Association: protein-drug associations by manual literature curation
Measurement: association by literature curation

Genes (24):
ABCB1, ABCB11, CYP11B1, CYP1A2, CYP2C19, CYP2C8, CYP2C9, CYP2D6, CYP2E1, CYP3A5, CYP3A7, FMO1, FMO3, HRH2, SLC22A1, SLC22A11, SLC22A2, SLC22A3, SLC22A4, SLC22A5, SLC22A6, SLC22A7, SLC22A8, SLC47A1

Gene list: Cimetidine
A member of the class of guanidines that consists of guanidine carrying a methyl substituent at position 1, a cyano group at position 2 and a 2-{[(5-methyl-1H-imidazol-4-yl)methyl]sulfanyl}ethyl group at position 3. It is a H2-receptor antagonist that inhibits the production of acid in stomach. (Chemical Entities of Biological Interest Ontology, CHEBI_3699)
Link: http://www.drugbank.ca/drugs/DB00501
